AKAP8L (A-kinase anchoring protein 8 like)
Homo sapiens, ChEA3 tissue library, endocrine glands

Content: genes co-expressed with the factor in samples of this tissue

Co-expressed genes (300):
MAPK8IP3, MIB2, TAF1C, SNRNP70, FAM193B, PILRB, NPIPA1, ENGASE, GIGYF1, RTEL1-TNFRSF6B, ZNF692, TSPYL2, CLASRP, SGSM2, HSF4, PABPN1, INO80E, ACAP3, TMEM259, KAT2A, MATCAP1, DTX3, NOXA1, AHSA2P, E4F1,
PNPLA7, FGF17, PRKRIP1, SH2B1, CROCC, ZMIZ2, CCNL2, MICALL2, ACIN1, AKAP17A, ADAMTS10, KIFC2, PLCH2, PLA2G6, TNS2, MUC6, TAF6L, LENG8, ARHGAP33, RP5-966M1.6, CLCN7, TCIRG1, RHOT2, MTMR9LP, LRCH4,
NPIPB3, TSPOAP1, SLC16A8, ZNF76, BAHCC1, HDAC10, INPPL1, MAN2C1, TUBGCP6, RP11-168A11.4, TBKBP1, MLXIPL, PARP10, NISCH, GPR17, EML3, PPP1R12C, MYO15B, ZNF513, RBM6, REG1A, WDR6, ATN1, TBC1D3L, PKD1,
PBX2, VWA5B2, IL17RC, ANO8, KLK3, PPP6R2, NFATC4, LCAT, MXD4, ACADVL, TMEM255B, SRRT, MBD6, INS, NRBP2, D2HGDH, DCST2, GSDMD, TSC2, STK36, ANAPC2, LUC7L, ACCS, FHOD1, SAFB2,
PCBP4, WDR90, GSTM2, TRMT2A, CCDC188, LZTR1, POGZ, ABHD17A, REG1B, PICK1, ZNF316, CRNN, TAOK2, MAP3K6, XAB2, ALLC, PRPF40B, FHIP1B, TAFAZZIN, INSRR, CAPN10, SRRM2, RAPGEFL1, CPSF1, ZBTB48,
ABTB1, CHD5, ANKRD24, SUPT5H, KMT2B, ABCA7, PPP1R35, CDK5RAP3, DLG4, FAM156B, RTEL1, TMEM234, COL22A1, AC255361.1, KCNQ2, CELF3, HIP1R, DMPK, PHLDB1, APBB3, BEGAIN, TEPSIN, NCKAP5L, TLE5, MED25,
MTA1, ZDHHC8, CXXC1, GAK, TRAPPC14, RING1, ARFGAP1, GRK2, GPT, SH3GLB2, UBA7, FBRS, PAN2, TNK2, ENTPD6, YJU2B, NEIL1, FEV, DUS1L, SHANK3, GABBR1, GML, PLEKHG5, RP11-665C14.1, AP1G2,
RECQL5, DPP7, CPSF7, EXD3, ASIC4, CEP131, CENPT, VARS2, ME3, FBF1, CIC, DOCK6, PRPF39, ARHGAP27, TH, LIMS2, SLC25A27, TBC1D3G, ARVCF, PKD1P6, SCNN1D, FHIP2B, PIGQ, SRSF5, ACAD11,
RGL3, PRR14, TNFRSF14, AGAP3, TUT1, RGL2, ABCC8, NPIPB5, CCDC57, DEFA5, RIMKLB, TPCN1, RXRB, LAMA5, MSL1, AUP1, CACNA1I, PER1, TELO2, ATG16L2, RP11-231C14.4, HDAC7, TYK2, FGR, ROBO4,
ACBD4, LUC7L3, LSP1, WHRN, HEXD, USP20, AC138969.4, ZNF767P, GOLGA6L9, PRR12, DENND4B, SF3B1, IZUMO4, SFSWAP, H2AB3, SHC2, PHOX2A, TRPC2, PHF1, CDK9, TIA1, SYNGAP1, ERCC5, RHPN1, MS4A6E,
SPATA20, NUMA1, HDAC5, KLKB1, SYMPK, GHRHR, DPH7, ABHD16B, RNF31, RP11-206L10.2, RNF112, DENND6B, STAT6, PABPC1L, SPTBN5, YJEFN3, DCAF15, PTH1R, NBEAL2, MAP3K11, VPS9D1, ADCY4, NLRP1, AC093838.4, MROH1,
MUS81, BMP1, USP35, CIRBP, PARP6, INO80B, TDRD10, CNOT12, CALCOCO1, STARD10, SPEG, AKT1, CNOT3, GGT7, KAT8, LGI4, SART1, TMEM198B, ARGLU1, CCDC78, RUSF1, PLXNB3, ULK3, OGFR, NYAP1
